GO term: chitin catabolic process
Species: Canis lupus familiaris
Database: Gene Ontology annotations
Description: The chemical reactions and pathways resulting in the breakdown of chitin, a linear polysaccharide consisting of beta-(1->4)-linked N-acetyl-D-glucosamine residues.
Identifier: GO:0006032
Synonyms: beta-1,4-linked N-acetylglucosamine catabolic process; beta-1,4-linked N-acetylglucosamine catabolism; chitin breakdown; chitin catabolism; chitin degradation
Parent terms: is a aminoglycan catabolic process; is a chitin metabolic process; is a glucosamine-containing compound catabolic process
Aspect: biological process
Evidence codes: IBA biological aspect of ancestor; IEA electronic annotation

Genes annotated directly: involved in, IBA; IEA (4):
CHI3L1, OVGP1, CHIA, CTBS
